# Brooke-Spiegler syndrome

Organism: Caenorhabditis elegans
Source: Alliance of Genome Resources disease annotations
Evidence codes: IEA electronic annotation

A skin disease that is characterized by the development of several types of tumors from the skin, has material basis in heterozygous mutation in the CYLD gene on chromosome 16q12.

Associated genes (1):
- cyld-1 (ubiquitinyl hydrolase 1): implicated via orthology, IEA based on CYLD (Hsa)

Identifier: DOID:0050693
Synonyms: Ancell-Spiegler cylindromas; BRSS; BSS; CYLD cutaneous syndrome; dermal eccrine cylindroma; familial cylindromatosis
Parent terms: is a autosomal dominant disease; is a Skin Neoplasms; is a Hereditary Neoplastic Syndromes
